Organism: Homo sapiens
Source: DGIdb

Targets (21):
- AQP9 (aquaporin 9): inhibitor; GuideToPharmacology
- ARSA (arylsulfatase A): DTC
- ATM (ATM serine/threonine kinase): DTC
- CLCN3 (Cl-/H+ antiporter 3): blocker; GuideToPharmacology
- CYP1A2 (cytochrome P450 family 1 subfamily A member 2): DTC
- CYP2C19 (cytochrome P450 family 2 subfamily C member 19): DTC
- CYP2C9 (cytochrome P450 family 2 subfamily C member 9): DTC
- CYP3A4 (cytochrome P450 family 3 subfamily A member 4): DTC
- FGF22 (fibroblast growth factor 22): DTC
- GAA (alpha glucosidase): DTC
- GBA1 (glucosylceramidase beta 1): DTC
- HPGD (15-hydroxyprostaglandin dehydrogenase): DTC
- HSD17B10 (hydroxysteroid 17-beta dehydrogenase 10): DTC
- KDM4E (lysine demethylase 4E): DTC
- NFE2L2 (NFE2 like bZIP transcription factor 2): DTC
- POLB (DNA polymerase beta): DTC
- RECQL (RecQ like helicase): DTC
- RGS4 (regulator of G protein signaling 4): DTC
- SLC23A1 (solute carrier family 23 member 1): inhibitor; GuideToPharmacology
- TAS2R14 (taste 2 receptor member 14): agonist; GuideToPharmacology
- TAS2R39 (taste 2 receptor member 39): agonist; GuideToPharmacology

Compound: PHLORETIN
